Organism: Homo sapiens
Source: Harmonizome dataset GO Biological Process Annotations 2023
Set type: biological process
Association: gene-biological process associations from curated gene annotations
Measurement: association by literature curation

Genes (125):
- ACOD1 (aconitate decarboxylase 1)
- ADAM9 (ADAM metallopeptidase domain 9)
- ANKRD1 (ankyrin repeat domain 1)
- AXL (AXL receptor tyrosine kinase)
- BCL10 (BCL10 immune signaling adaptor)
- BPI (bactericidal permeability increasing protein)
- CACTIN (cactin, spliceosome C complex subunit)
- CARD16 (caspase recruitment domain family member 16)
- CARD17P (caspase recruitment domain family member 17, pseudogene)
- CASP1 (caspase 1)
- CASP7 (caspase 7)
- CCL2 (C-C motif chemokine ligand 2)
- CCL3 (C-C motif chemokine ligand 3)
- CCL5 (C-C motif chemokine ligand 5)
- CCR5 (C-C motif chemokine receptor 5)
- CD14 (CD14 molecule)
- CD180 (CD180 molecule)
- CD274 (CD274 molecule)
- CD6 (CD6 molecule)
- CD68 (CD68 molecule)
- CD80 (CD80 molecule)
- CD86 (CD86 molecule)
- CDC73 (cell division cycle 73)
- CHMP5 (charged multivesicular body protein 5)
- CTR9 (CTR9 component of Paf1/RNA polymerase II complex)
- CTSG (cathepsin G)
- CX3CR1 (C-X3-C motif chemokine receptor 1)
- CXCL1 (C-X-C motif chemokine ligand 1)
- CXCL10 (C-X-C motif chemokine ligand 10)
- CXCL11 (C-X-C motif chemokine ligand 11)
- CXCL13 (C-X-C motif chemokine ligand 13)
- CXCL2 (C-X-C motif chemokine ligand 2)
- CXCL3 (C-X-C motif chemokine ligand 3)
- CXCL5 (C-X-C motif chemokine ligand 5)
- CXCL6 (C-X-C motif chemokine ligand 6)
- CXCL8 (C-X-C motif chemokine ligand 8)
- CXCL9 (C-X-C motif chemokine ligand 9)
- DAB2IP (DAB2 interacting protein)
- DEFA1 (defensin alpha 1)
- DEFA3 (defensin alpha 3)
- DEFA4 (defensin alpha 4)
- DEFA5 (defensin alpha 5)
- DEFA6 (defensin alpha 6)
- EHHADH (enoyl-CoA hydratase and 3-hydroxyacyl CoA dehydrogenase)
- GBP2 (guanylate binding protein 2)
- GBP3 (guanylate binding protein 3)
- GFI1 (growth factor independent 1 transcriptional repressor)
- GIT1 (GIT ArfGAP 1)
- GSTP1 (glutathione S-transferase pi 1)
- HCK (HCK proto-oncogene, Src family tyrosine kinase)
- HMGB1 (high mobility group box 1)
- HMGB2 (high mobility group box 2)
- IL10 (interleukin 10)
- IL18 (interleukin 18)
- IL1A (interleukin 1 alpha)
- IL1B (interleukin 1 beta)
- IL36A (interleukin 36 alpha)
- IL36B (interleukin 36 beta)
- IL36G (interleukin 36 gamma)
- IL36RN (interleukin 36 receptor antagonist)
- IL37 (interleukin 37)
- IL38 (interleukin 38)
- IL6 (interleukin 6)
- IRAK1 (interleukin 1 receptor associated kinase 1)
- IRGM (immunity related GTPase M)
- LDOC1 (LDOC1 regulator of NFKB signaling)
- LILRB1 (leukocyte immunoglobulin like receptor B1)
- LILRB2 (leukocyte immunoglobulin like receptor B2)
- LY96 (lymphocyte antigen 96)
- LYN (LYN proto-oncogene, Src family tyrosine kinase)
- MAPK14 (mitogen-activated protein kinase 14)
- MAPK8 (mitogen-activated protein kinase 8)
- MEF2C (myocyte enhancer factor 2C)
- MTDH (metadherin)
- MYD88 (MYD88 innate immune signal transduction adaptor)
- NFKB1 (nuclear factor kappa B subunit 1)
- NFKBIB (NFKB inhibitor beta)
- NFKBIL1 (NFKB inhibitor like 1)
- NLRP3 (NLR family pyrin domain containing 3)
- NLRP7 (NLR family pyrin domain containing 7)
- NOD2 (nucleotide binding oligomerization domain containing 2)
- NR1D1 (nuclear receptor subfamily 1 group D member 1)
- NR1H3 (nuclear receptor subfamily 1 group H member 3)
- NUGGC (nuclear GTPase, germinal center associated)
- PABPN1 (poly(A) binding protein nuclear 1)
- PDCD1LG2 (programmed cell death 1 ligand 2)
- PDCD4 (programmed cell death 4)
- PDE4B (phosphodiesterase 4B)
- PEX2 (peroxisomal biogenesis factor 2)
- PF4 (platelet factor 4)
- PF4V1 (platelet factor 4 variant 1)
- PLAA (phospholipase A2 activating protein)
- PLCG2 (phospholipase C gamma 2)
- PPBP (pro-platelet basic protein)
- PPM1E (protein phosphatase, Mg2+/Mn2+ dependent 1E)
- PRKCE (protein kinase C epsilon)
- PTPN22 (protein tyrosine phosphatase non-receptor type 22)
- PYCARD (PYD and CARD domain containing)
- RELA (RELA proto-oncogene, NF-kB subunit)
- RHOA (ras homolog family member A)
- SBNO2 (strawberry notch homolog 2)
- SELENOS (selenoprotein S)
- SERPINE1 (serpin family E member 1)
- SHPK (sedoheptulokinase)
- SIRPA (signal regulatory protein alpha)
- TGFB1 (transforming growth factor beta 1)
- TICAM1 (TIR domain containing adaptor molecule 1)
- TICAM2 (TIR domain containing adaptor molecule 2)
- TLR4 (toll like receptor 4)
- TNF (tumor necrosis factor)
- TNFAIP3 (TNF alpha induced protein 3)
- TNFRSF1B (TNF receptor superfamily member 1B)
- TNFSF4 (TNF superfamily member 4)
- TNIP1 (TNFAIP3 interacting protein 1)
- TNIP2 (TNFAIP3 interacting protein 2)
- TNIP3 (TNFAIP3 interacting protein 3)
- TRAF6 (TNF receptor associated factor 6)
- TRIM41 (tripartite motif containing 41)
- UPF1 (UPF1 RNA helicase and ATPase)
- UXT (ubiquitously expressed prefoldin like chaperone)
- VIM (vimentin)
- WNT5A (Wnt family member 5A)
- XBP1 (X-box binding protein 1)
- ZC3H12A (zinc finger CCCH-type containing 12A)
- ZFP36 (ZFP36 zinc finger CCCH-type)

Gene list: cellular response to lipopolysaccharide
Any process that results in a change in state or activity of a cell (in terms of movement, secretion, enzyme production, gene expression, etc.) as a result of a lipopolysaccharide stimulus; lipopolysaccharide is a major component of the cell wall of gram-negative bacteria. (Gene Ontology, GO_0071222)
Link: http://amigo.geneontology.org/amigo/term/GO_0071222
